# RBCK1

Organism: Homo sapiens
Source: Harmonizome dataset Pathway Commons Protein-Protein Interactions
Set type: interacting protein
Association: protein-protein associations from low-throughput or high-throughput protein-protein interaction data
Measurement: association by data aggregation

RanBP-type and C3HC4-type zinc finger containing 1. The protein encoded by this gene is similar to mouse UIP28/UbcM4 interacting protein. Alternative splicing has been observed at this locus, resulting in distinct isoforms. [provided by RefSeq, Jul 2008] (NCBI Entrez Gene Database, 10616)

Genes (80):
- APP (amyloid beta precursor protein)
- ARNT2 (aryl hydrocarbon receptor nuclear translocator 2)
- BACH1 (BTB domain and CNC homolog 1)
- BIRC2 (baculoviral IAP repeat containing 2)
- BIRC3 (baculoviral IAP repeat containing 3)
- CHUK (component of inhibitor of nuclear factor kappa B kinase complex)
- CREBBP (CREB binding lysine acetyltransferase)
- DCAF7 (DDB1 and CUL4 associated factor 7)
- DIABLO (diablo IAP-binding mitochondrial protein)
- ESR1 (estrogen receptor 1)
- FKBPL (FKBP prolyl isomerase like)
- HOXA1 (homeobox A1)
- HSP90AA1 (heat shock protein 90 alpha family class A member 1)
- IKBKB (inhibitor of nuclear factor kappa B kinase subunit beta)
- IKBKG (inhibitor of nuclear factor kappa B kinase regulatory subunit gamma)
- IREB2 (iron responsive element binding protein 2)
- MAP3K7 (mitogen-activated protein kinase kinase kinase 7)
- MKRN2 (makorin ring finger protein 2)
- NEDD4 (NEDD4 E3 ubiquitin protein ligase)
- NFKBIA (NFKB inhibitor alpha)
- NOD2 (nucleotide binding oligomerization domain containing 2)
- NR1I2 (nuclear receptor subfamily 1 group I member 2)
- NR2C2 (nuclear receptor subfamily 2 group C member 2)
- OTUB1 (OTU deubiquitinase, ubiquitin aldehyde binding 1)
- OTUB2 (OTU deubiquitinase, ubiquitin aldehyde binding 2)
- OTUD6A (OTU deubiquitinase 6A)
- PAN2 (poly(A) specific ribonuclease subunit PAN2)
- PCGF2 (polycomb group ring finger 2)
- PIK3R1 (phosphoinositide-3-kinase regulatory subunit 1)
- PML (PML nuclear body scaffold)
- PRKCB (protein kinase C beta)
- PRKN (parkin RBR E3 ubiquitin protein ligase)
- PSMD4 (proteasome 26S subunit ubiquitin receptor, non-ATPase 4)
- RIGI (RNA sensor RIG-I)
- RIPK1 (receptor interacting serine/threonine kinase 1)
- RNF181 (ring finger protein 181)
- RNF31 (ring finger protein 31)
- RPS27A (ribosomal protein S27a)
- SHARPIN (SHANK associated RH domain interactor)
- SKIC8 (SKI8 subunit of superkiller complex)
- SOCS6 (suppressor of cytokine signaling 6)
- TAB1 (TGF-beta activated kinase 1 (MAP3K7) binding protein 1)
- TAB2 (TGF-beta activated kinase 1 (MAP3K7) binding protein 2)
- TAB3 (TGF-beta activated kinase 1 (MAP3K7) binding protein 3)
- TANK (TRAF family member associated NFKB activator)
- TNF (tumor necrosis factor)
- TNFAIP3 (TNF alpha induced protein 3)
- TNFRSF1A (TNF receptor superfamily member 1A)
- TRADD (TNFRSF1A associated via death domain)
- TRAF1 (TNF receptor associated factor 1)
- TRAF2 (TNF receptor associated factor 2)
- TRAF3 (TNF receptor associated factor 3)
- TRAF6 (TNF receptor associated factor 6)
- TRIM21 (tripartite motif containing 21)
- TRIM25 (tripartite motif containing 25)
- TRIM65 (tripartite motif containing 65)
- TRIML1 (tripartite motif family like 1)
- UBA1 (ubiquitin like modifier activating enzyme 1)
- UBC (ubiquitin C)
- UBE2D3 (ubiquitin conjugating enzyme E2 D3)
- UBE2D4 (ubiquitin conjugating enzyme E2 D4)
- UBE2G1 (ubiquitin conjugating enzyme E2 G1)
- UBE2K (ubiquitin conjugating enzyme E2 K)
- UBE2L3 (ubiquitin conjugating enzyme E2 L3)
- UBE2L6 (ubiquitin conjugating enzyme E2 L6)
- UBE2N (ubiquitin conjugating enzyme E2 N)
- UBE2S (ubiquitin conjugating enzyme E2 S)
- UBE2U (ubiquitin conjugating enzyme E2 U)
- UBR4 (ubiquitin protein ligase E3 component n-recognin 4)
- UCHL5 (ubiquitin C-terminal hydrolase L5)
- UHRF2 (ubiquitin like with PHD and ring finger domains 2)
- USP15 (ubiquitin specific peptidase 15)
- USP2 (ubiquitin specific peptidase 2)
- USP21 (ubiquitin specific peptidase 21)
- USP32 (ubiquitin specific peptidase 32)
- USP49 (ubiquitin specific peptidase 49)
- USP7 (ubiquitin specific peptidase 7)
- USP9X (ubiquitin specific peptidase 9 X-linked)
- WDR1 (WD repeat domain 1)
- WDR82 (WD repeat domain 82)

Link: http://www.ncbi.nlm.nih.gov/gene/10616
